# Bulbar signs

Organism: Homo sapiens
Source: Human Phenotype Ontology gene annotations

Genes with this phenotype in their diseases (58):
- ACTA1 (actin alpha 1, skeletal muscle): Childhood-onset nemaline myopathy (ORPHA:171439, occasional)
- ALS2 (alsin Rho guanine nucleotide exchange factor ALS2): Juvenile amyotrophic lateral sclerosis (ORPHA:300605, frequent)
- ARSA (arylsulfatase A): Metachromatic leukodystrophy, adult form (ORPHA:309271, occasional)
- ATP13A2 (ATPase cation transporting 13A2): Juvenile amyotrophic lateral sclerosis (ORPHA:300605, frequent)
- ATP1A2 (ATPase Na+/K+ transporting subunit alpha 2): Alternating hemiplegia of childhood (ORPHA:2131, occasional)
- ATP1A3 (ATPase Na+/K+ transporting subunit alpha 3): Alternating hemiplegia of childhood (ORPHA:2131, occasional); dystonia 12 (OMIM:128235, 8/11)
- ATXN1 (ataxin 1): Spinocerebellar ataxia type 1 (ORPHA:98755, frequent)
- CACNA1A (calcium voltage-gated channel subunit alpha1 A): Alternating hemiplegia of childhood (ORPHA:2131, occasional)
- CHCHD10 (coiled-coil-helix-coiled-coil-helix domain containing 10): Lower motor neuron syndrome with late-adult onset (ORPHA:276435, very rare)
- ERLIN1 (ER lipid raft associated 1): Juvenile amyotrophic lateral sclerosis (ORPHA:300605, frequent)
- FIG4 (FIG4 phosphoinositide 5-phosphatase): amyotrophic lateral sclerosis type 11 (OMIM:612577, 6/9)
- FUS (FUS DNA/RNA binding protein): Juvenile amyotrophic lateral sclerosis (ORPHA:300605, frequent)
- GBA1 (glucosylceramidase beta 1): Gaucher disease type II (OMIM:230900)
- GFAP (glial fibrillary acidic protein): Alexander disease (OMIM:203450)
- GNE (glucosamine (UDP-N-acetyl)-2-epimerase/N-acetylmannosamine kinase): Juvenile amyotrophic lateral sclerosis (ORPHA:300605, frequent)
- GSN (gelsolin): AGel amyloidosis (ORPHA:85448, very rare)
- KBTBD13 (kelch repeat and BTB domain containing 13): Childhood-onset nemaline myopathy (ORPHA:171439, occasional)
- KLHL41 (kelch like family member 41): Childhood-onset nemaline myopathy (ORPHA:171439, occasional)
- MATR3 (matrin 3): amyotrophic lateral sclerosis type 21 (OMIM:606070)
- MT-ATP6 (mitochondrially encoded ATP synthase 6): Mitochondrial DNA-associated Leigh syndrome (ORPHA:255210, occasional)
- MT-ND1 (mitochondrially encoded NADH dehydrogenase 1): Mitochondrial DNA-associated Leigh syndrome (ORPHA:255210, occasional)
- MT-ND2 (mitochondrially encoded NADH dehydrogenase 2): Mitochondrial DNA-associated Leigh syndrome (ORPHA:255210, occasional)
- MT-ND3 (mitochondrially encoded NADH dehydrogenase 3): Mitochondrial DNA-associated Leigh syndrome (ORPHA:255210, occasional)
- MT-ND4 (mitochondrially encoded NADH dehydrogenase 4): Mitochondrial DNA-associated Leigh syndrome (ORPHA:255210, occasional)
- MT-ND5 (mitochondrially encoded NADH dehydrogenase 5): Mitochondrial DNA-associated Leigh syndrome (ORPHA:255210, occasional)
- MT-ND6 (mitochondrially encoded NADH dehydrogenase 6): Mitochondrial DNA-associated Leigh syndrome (ORPHA:255210, occasional)
- MT-TK (mitochondrially encoded tRNA lysine): Mitochondrial DNA-associated Leigh syndrome (ORPHA:255210, occasional)
- MT-TL1 (mitochondrially encoded tRNA leucine 1 (UUA/G)): Mitochondrial DNA-associated Leigh syndrome (ORPHA:255210, occasional)
- MT-TL2 (mitochondrially encoded tRNA leucine 2 (CUN)): Alternating hemiplegia of childhood (ORPHA:2131, occasional)
- MT-TV (mitochondrially encoded tRNA valine): Mitochondrial DNA-associated Leigh syndrome (ORPHA:255210, occasional)
- MT-TW (mitochondrially encoded tRNA tryptophan): Mitochondrial DNA-associated Leigh syndrome (ORPHA:255210, occasional)
- MYPN (myopalladin): Childhood-onset nemaline myopathy (ORPHA:171439, occasional)
- NEB (nebulin): Childhood-onset nemaline myopathy (ORPHA:171439, occasional)
- NEK1 (NIMA related kinase 1): amyotrophic lateral sclerosis, susceptibility to, 24 (OMIM:617892, 1/3)
- PLA2G6 (phospholipase A2 group VI): PLA2G6-related neurodegeneration, infantile-onset (ORPHA:35069, frequent)
- PLAA (phospholipase A2 activating protein): PLAA-associated neurodevelopmental disorder (ORPHA:521426, occasional); neurodevelopmental disorder with progressive microcephaly, spasticity, and brain anomalies (OMIM:617527, 7/10)
- PSAP (prosaposin): Metachromatic leukodystrophy, adult form (ORPHA:309271, occasional)
- PTPMT1 (protein tyrosine phosphatase mitochondrial 1): neurodevelopmental disorder with ataxia and brain abnormalities (OMIM:621199, 5/6)
- REEP1 (receptor accessory protein 1): Autosomal dominant spastic paraplegia type 31 (ORPHA:101011, occasional)
- RHOBTB2 (Rho related BTB domain containing 2): Alternating hemiplegia of childhood (ORPHA:2131, occasional)
- RYR1 (ryanodine receptor 1): Central core disease (ORPHA:597, occasional)
- SCN2A (sodium voltage-gated channel alpha subunit 2): Alternating hemiplegia of childhood (ORPHA:2131, occasional)
- SIGMAR1 (sigma receptor chaperone 1): Juvenile amyotrophic lateral sclerosis (ORPHA:300605, frequent)
- SLC1A3 (solute carrier family 1 member 3): Alternating hemiplegia of childhood (ORPHA:2131, occasional)
- SLC2A1 (solute carrier family 2 member 1): Alternating hemiplegia of childhood (ORPHA:2131, occasional)
- SLC39A14 (solute carrier family 39 member 14): Dystonia-parkinsonism-hypermanganesemia syndrome (ORPHA:521406, frequent)
- SORD (sorbitol dehydrogenase): Juvenile amyotrophic lateral sclerosis (ORPHA:300605, frequent)
- SPG11 (SPG11 vesicle trafficking associated, spatacsin): amyotrophic lateral sclerosis type 5 (OMIM:602099, 15/23); Juvenile amyotrophic lateral sclerosis (ORPHA:300605, frequent)
- SPTLC1 (serine palmitoyltransferase long chain base subunit 1): Juvenile amyotrophic lateral sclerosis (ORPHA:300605, frequent)
- SPTLC2 (serine palmitoyltransferase long chain base subunit 2): Juvenile amyotrophic lateral sclerosis (ORPHA:300605, frequent)
- SYNE1 (spectrin repeat containing nuclear envelope protein 1): Juvenile amyotrophic lateral sclerosis (ORPHA:300605, frequent)
- TARDBP (TAR DNA binding protein): Juvenile amyotrophic lateral sclerosis (ORPHA:300605, frequent)
- TFG (trafficking from ER to golgi regulator): Hereditary motor and sensory neuropathy, Okinawa type (ORPHA:90117, frequent)
- TPM2 (tropomyosin 2): Childhood-onset nemaline myopathy (ORPHA:171439, occasional)
- TPM3 (tropomyosin 3): Childhood-onset nemaline myopathy (ORPHA:171439, occasional)
- TRMT2B (tRNA methyltransferase 2B): Juvenile amyotrophic lateral sclerosis (ORPHA:300605, frequent)
- UBQLN2 (ubiquilin 2): Juvenile amyotrophic lateral sclerosis (ORPHA:300605, frequent)
- VAPB (VAMP associated protein B and C): Autosomal dominant adult-onset proximal spinal muscular atrophy (ORPHA:209335); amyotrophic lateral sclerosis type 8 (OMIM:608627, 12/16)

Identifier: HP:0002483
Parent terms: is a Abnormal nervous system physiology
